rhombomere boundary formation
Danio rerio, ZFIN single-gene phenotypes, by affected structure or process

The process that gives rise to a rhombomere boundary. This process pertains to the initial formation of a boundary delimiting a rhombomere. Rhombomeres are transverse segments of the developing rhombencephalon that are lineage restricted, express different genes from one another, and adopt different developmental fates. Rhombomeres are numbered in anterior to posterior order.

Identifier: GO:0021654
Parent terms: is a formation of anatomical boundary; part of rhombomere formation
Aspect: biological process

Genes whose perturbation gives this phenotype (5):
- epha4a (eph receptor A4a): (process quality) WT + MO1-epha4a ZDB-PUB-050404-4
- hdac1 (histone deacetylase 1): (disrupted) hdac1<hi1618Tg/hi1618Tg> ZDB-PUB-090828-23
- med12 (mediator complex subunit 12): (disrupted) WT + MO1-med12 ZDB-PUB-110519-15; (disrupted) med12<y82/y82> ZDB-PUB-110519-15
- mib1 (MIB E3 ubiquitin protein ligase 1): (disrupted) mib1<ta52b/ta52b> ZDB-PUB-090828-23; (disrupted) mib1<tfi91/tfi91> ZDB-PUB-090828-23
- rac3b (Rac family small GTPase 3b): (process quality) zf278Et + MO1-rac3b ZDB-PUB-180404-3
